Gene list: Prefoldin mediated transfer of substrate to CCT/TriC
Species: Homo sapiens
Database: Harmonizome dataset Reactome Pathways
Link: http://www.reactome.org/PathwayBrowser/#/R-HSA-389957
Set type: pathway
Association: protein-pathway associations from curated pathways
Measurement: association by literature curation

Genes (26):
CCT4, CCT8, PFDN5, ACTB, CCT7, TUBB2A, CCT3, TUBA4A, CCT6A, PFDN4, TUBA3C, TUBA1A, CCT2, PFDN1, TUBB6, TUBB1, PFDN2, VBP1, TCP1, TUBB4B, TUBB4A, TUBA1C, PFDN6, TUBB2B, TUBB3,
CCT5
